resistance to chemicals: decreased (ferulic acid)
Saccharomyces cerevisiae S288C, Saccharomyces Genome Database phenotype annotations

Parent terms: is a resistance to chemicals: decreased

Genes whose perturbation gives this phenotype (64):
- ARL1 (Arf family GTPase ARL1): null, systematic mutation set PMID:30471359
- ARP6 (Arp6p): null, systematic mutation set PMID:30471359
- BEM1 (phosphatidylinositol-3-phosphate-binding protein BEM1): null, systematic mutation set PMID:30471359
- BEM2 (GTPase-activating protein BEM2): null, systematic mutation set PMID:30471359
- BSD2 (Bsd2p): null, systematic mutation set PMID:30471359
- BUL2 (ubiquitin-ubiquitin ligase BUL2): null, systematic mutation set PMID:30471359
- CDC50 (aminophospholipid translocase regulatory protein CDC50): null, systematic mutation set PMID:30471359
- CHO1 (CDP-diacylglycerol-serine O-phosphatidyltransferase): null, systematic mutation set PMID:30471359
- CIK1 (Cik1p): null, systematic mutation set PMID:30471359
- CKB1 (casein kinase 2 regulatory subunit CKB1): null, systematic mutation set PMID:30471359
- COG5 (Golgi transport complex subunit COG5): null, systematic mutation set PMID:30471359
- COG6 (Golgi transport complex subunit COG6): null, systematic mutation set PMID:30471359
- COG7 (Golgi transport complex subunit COG7): null, systematic mutation set PMID:30471359
- COG8 (Golgi transport complex subunit COG8): null, systematic mutation set PMID:30471359
- DRS2 (aminophospholipid-translocating P4-type ATPase DRS2): null, systematic mutation set PMID:30471359
- ERG3 (C-5 sterol desaturase): null, systematic mutation set PMID:30471359
- ERG4 (delta(24(24(1)))-sterol reductase): null, systematic mutation set PMID:30471359
- ERG5 (C-22 sterol desaturase): null, systematic mutation set PMID:30471359
- ERV14 (cornichon family protein): null, systematic mutation set PMID:30471359
- FYV6 (Fyv6p): null, systematic mutation set PMID:30471359
- GAS1 (1,3-beta-glucanosyltransferase GAS1): null, systematic mutation set PMID:30471359
- GET1 (GET complex subunit GET1): null, systematic mutation set PMID:30471359
- GET2 (GET complex subunit GET2): null, systematic mutation set PMID:30471359
- HOF1 (formin-binding protein HOF1): null, systematic mutation set PMID:30471359
- HTZ1 (histone H2AZ): null, systematic mutation set PMID:30471359
- HUR1 (Hur1p): null, systematic mutation set PMID:30471359
- IME4 (mRNA (N6-adenosine)-methyltransferase): null, systematic mutation set PMID:30471359
- KRE1 (Kre1p): null, systematic mutation set PMID:30471359
- KRE6 (beta-glucan synthesis-associated protein KRE6): null, systematic mutation set PMID:30471359
- LDB19 (Ldb19p): null, systematic mutation set PMID:30471359
- MAK10 (Mak10p): null, systematic mutation set PMID:30471359
- MAK3 (peptide alpha-N-acetyltransferase MAK3): null, systematic mutation set PMID:30471359
- NGG1 (histone acetyltransferase NGG1): null, systematic mutation set PMID:30471359
- PER1 (Per1p): null, systematic mutation set PMID:30471359
- PTC3 (type 2C protein phosphatase PTC3): null, systematic mutation set PMID:30471359
- RIC1 (Ric1p): null, systematic mutation set PMID:30471359
- RIM101 (alkaline-responsive transcriptional regulator RIM101): null, systematic mutation set PMID:30471359
- SCS7 (fatty acid alpha-hydroxylase): null, systematic mutation set PMID:30471359
- SNF6 (Snf6p): null, systematic mutation set PMID:30471359
- SPT4 (transcription elongation factor SPT4): null, systematic mutation set PMID:30471359
- SPT7 (SAGA histone acetyltransferase complex subunit SPT7): null, systematic mutation set PMID:30471359
- SRB5 (Srb5p): null, systematic mutation set PMID:30471359
- SSD1 (mRNA-binding translational repressor SSD1): null, systematic mutation set PMID:30471359
- STP22 (ubiquitin-binding ESCRT-I subunit protein STP22): null, systematic mutation set PMID:30471359
- SWC3 (Swc3p): null, systematic mutation set PMID:30471359
- SWC5 (Swc5p): null, systematic mutation set PMID:30471359
- TLG2 (t-SNARE syntaxin TLG2): null, systematic mutation set PMID:30471359
- TPO1 (polyamine transporter TPO1): null, systematic mutation set PMID:30471359
- VMA8 (H(+)-transporting V1 sector ATPase subunit D): null, systematic mutation set PMID:30471359
- VPS1 (dynamin-like GTPase VPS1): null, systematic mutation set PMID:30471359
- VPS28 (ESCRT-I subunit protein VPS28): null, systematic mutation set PMID:30471359
- VPS36 (ESCRT-II subunit protein VPS36): null, systematic mutation set PMID:30471359
- VPS38 (Vps38p): null, systematic mutation set PMID:30471359
- VPS51 (Vps51p): null, systematic mutation set PMID:30471359
- VPS53 (Vps53p): null, systematic mutation set PMID:30471359
- VPS63 (Vps63p): null, systematic mutation set PMID:30471359
- VPS65 (Dubious open reading frame; unlikely to encode a functional protein, based on available experimental and comparative sequence data; not conserved in closely related Saccharomyces species; 75% of ORF overlaps the verified gene SFH1; deletion causes a vacuolar protein sorting defect and blocks anaerobic growth): null, systematic mutation set PMID:30471359
- VPS72 (Vps72p): null, systematic mutation set PMID:30471359
- YAF9 (YEATS domain-containing protein YAF9): null, systematic mutation set PMID:30471359
- YBL094C: null, systematic mutation set PMID:30471359
- YGL007C-A (uncharacterized protein): null, systematic mutation set PMID:30471359
- YGL218W: null, systematic mutation set PMID:30471359
- YPL205C: null, systematic mutation set PMID:30471359
- YPT6 (Rab family GTPase YPT6): null, systematic mutation set PMID:30471359
